mRNA splicing, via spliceosome
Schizosaccharomyces pombe, Gene Ontology annotations

The joining together of exons from one or more primary transcripts of messenger RNA (mRNA) and the excision of intron sequences, via a spliceosomal mechanism, so that mRNA consisting only of the joined exons is produced.

Identifier: GO:0000398
Synonyms: nuclear mRNA splicing, via spliceosome
Parent terms: is a RNA splicing, via transesterification reactions with bulged adenosine as nucleophile; is a mRNA processing
Child terms with annotated genes: spliceosomal complex assembly (34); alternative mRNA splicing, via spliceosome (7); spliceosomal snRNP assembly (21); spliceosomal complex disassembly (4); spliceosomal conformational changes to generate catalytic conformation (9); mRNA cis splicing, via spliceosome (121)
Aspect: biological process
Evidence codes: EXP inferred from experiment; IBA biological aspect of ancestor; IDA direct assay; IEA electronic annotation; IGI genetic interaction; NAS non-traceable author statement

Genes annotated directly (16):
- cwf10 (GTPase Cwf10): involved in, IBA; IEA
- cwf15 (protein Cwf15): involved in, IDA PMID:11884590; IEA
- lsm2 (U6 snRNP-associated core protein): involved in, NAS PMID:32518066; IBA
- lsm3 (U6 snRNP-associated protein Lsm3): involved in, NAS PMID:32518066; IEA; IBA
- lsm4 (U6 snRNP-associated protein Lsm4): involved in, NAS PMID:32518066; IEA
- lsm5 (U6 snRNP-associated protein Lsm5): involved in, NAS PMID:32518066; IBA
- lsm6 (U6 snRNP-associated protein Lsm6): involved in, NAS PMID:32518066; IEA; IBA
- lsm7 (U6 snRNP-associated protein Lsm7): involved in, NAS PMID:32518066; IEA
- lsm8 (U6 snRNP-associated protein Lsm8): involved in, NAS PMID:32518066; IEA; IBA
- mtl16 (methyltransferase Mtl16): involved in, IGI with dim1 PMID:37637271; IBA
- prp16 (ATP-dependent RNA helicase Prp16): involved in, IBA; IEA
- prp2 (U2 small nuclear RNA auxiliary factor small subunit, U2AF-59): involved in, IDA PMID:32958768
- prp24 (RNA-binding protein Prp24): involved in, NAS PMID:32518066
- rtf2 (DNA replication termination factor Rtf2): involved in, EXP PMID:37615341
- sap49 (U2 snRNP-associated RNA-binding protein Sap49): involved in, IBA; IEA
- uaf2 (U2 auxiliary factor small subunit Uaf2): involved in, IDA PMID:32958768; IEA; IBA

Genes annotated directly: involved in, IEA; IBA (19):
prp1, prp31, lea1, cdc5, smg1, prp17, ini1, cwf29, cwf28, prp5, prp3, smf1, cwf4, snu23, prp22, dim1, prp19, sap10, cwf3

Genes annotated directly: involved in, IBA (30):
- cbc2 (nuclear cap-binding complex large subunit)
- cwf14 (regulator Swf14)
- cwf19 (protein Cwf19)
- cwf24 (zf-C3HC4 domain-containing and GCN5-like protein cwf24)
- cwf25 (protein Cwf25)
- cwf26 (protein Cwf26)
- cyp1 (cyclophilin family peptidyl-prolyl cis-trans isomerase Cyp1)
- dbr1 (RNA lariat debranching enzyme Dbr1)
- dre4 (splicing-associated factor Dre4)
- fal1 (ATP-dependent RNA helicase)
- gih35 (ATP-dependent RNA helicase)
- hub1 (ubiquitin-like protein modifier Hub1)
- mug161 (CwfJ family splicing factor mug161)
- prp11 (ATP-dependent RNA helicase Prp11)
- prp12 (U2 snRNP-associated protein)
- prp28 (U5 snRNP-associated protein Prp28)
- prp38 (U4/U5/U6 small nuclear ribonucleoprotein complex subunit PRP38)
- prp40 (U1 snRNP-associated protein Prp40)
- rbm10 (RNA-binding protein)
- rns1 (exon junction complex associated RNA-binding protein Rns1)
- saf3 (splicing-associated factor Saf3)
- sap145 (U2 snRNP-associated protein Sap145)
- smb1 (Sm snRNP core protein Smb1)
- snu13 (U3 snoRNP-associated protein Snu13)
- SPOM_SPAC1952.06C (uncharacterized protein)
- tls1 (splicing factor Tls1)
- uap56 (TREX complex subunit, ATP-dependent RNA helicase Uap56)
- usp101 (U1 snRNP-associated protein Usp101)
- usp102 (U1 snRNP-associated protein Usp102)
- wdr83 (WD repeat-containing protein)

Genes annotated directly: involved in, IEA (15):
- slu7 (splicing factor Slu7)
- wbp4 (WW domain-binding protein 4)
- prp45 (mRNA splicing protein Prp45)
- bpb1 (zinc finger-splicing factor Bpb1)
- usp103 (U1 snRNP-associated protein Usp103)
- smd2 (Sm snRNP core protein Smd2)
- uap2 (U2 snRNP-associated protein Uap2)
- sap61 (U2 snRNP-associated protein sap61)
- sme1 (Sm snRNP core protein Sme1)
- ntr1 (RNA-binding splicing factor)
- snu66 (U4/U5/U6 small nuclear ribonucleoprotein complex subunit Snu66)
- cwf16 (splicing factor)
- cwf11 (protein Cwf11)
- spp42 (U5 snRNP complex subunit Spp42)
- saf4 (splicing-associated factor Saf4)

Complexes and other annotated entities (3):
- LSM2-8 complex: involved in, NAS PMID:32518066
- U2 small nuclear ribonucleoprotein auxiliary factor complex: involved in, IDA PMID:32958768
- U6 small nuclear ribonucleoprotein complex: involved in, NAS PMID:32518066

Further genes annotated to more specific terms (76):
rna4, sde2, cyp7, prp10, SPOM_SPAC30D11.14C, SPOM_SPAC222.18, SPOM_SPAC25G10.01, sgt1, prp39, cwf12, snp27, cwf20, prp4, rbm8, usp107, saf2, cxr1, cwf2, gem8, cay1, gem7, dbp2, brr2, xap5, yip12,
sap114, sap18, sap62, saf5, bis1, cip1, srp1, SPOM_SPBP4H10.16C, frg1, cdc28, sap14, smd1, usp108, spf38, gpl1, cwf5, gem6, SPOM_SPBC428.12C, rsd1, lin1, prp43, SPOM_SPBC11C11.01, rbm17, prp18, dsk1,
luc7, cwf21, spf30, ntr2, smn1, cyp8, pwi1, mug174, cip2, ubp10, yip11, tcg1, saf1, cwf18, cwf22, aar2, SPOM_SPAC22E12.02, cwf23, msl1, cwf7, usp109, spf31, whi2, smd3, mnh1,
syf2
